# CONDENSED CHROMOSOME

Organism: Homo sapiens
Source: Enrichr library COMPARTMENTS Curated 2025
Set type: proteins located in a subcellular compartment
Resource: https://compartments.jensenlab.org/Search

Genes (207):
LIG4, AURKC, MEAF6, KIF22, PLK1, RRAD, BRCA2, NIFK, CHMP6, CENPM, XPO1, INCENP, KIF2C, BUB1B, NCAPG, CENPA, BANF2, DYNC1I1, PSEN1, UBE2I, CENPI, FAM9C, KNL1, AURKA, TEX12,
CDT1, PSMC3IP, TEX14, PMF1-BGLAP, CENPW, MEIKIN, NDE1, PLK2, NOL6, PHF10, ZNF207, SYCP2L, ZW10, LRIF1, KANSL1, CHAMP1, CHMP1A, HMGB2, TRAPPC12, SKA2, FANCD2, RGS12, NEK2, SYCP2, PSEN2,
TTK, RAD9A, CENPH, LRWD1, NCAPD3, SMC4, SMC1A, RAB33B, KNTC1, CCNB1, SMARCC1, MTCL1, CENPU, SLF1, NSMCE3, SGO1, EID3, CHMP5, SMARCA4, PROC, ZNF276, CENPL, CENPQ, SS18L1, NCAPG2,
RAD50, BIRC5, DYNLL1, RAD51, GPATCH11, CHMP1B, DCTN1, IHO1, CENPF, TTR, SPAG5, POTEF, SUV39H1, PRP4K, SMARCD1, ZWINT, ITGB3BP, MIS12, CLASP1, RRS1, CHMP4B, SMARCA5, BRD7, TPR, RASSF2,
NCAPD2, MKI67, ANAPC16, CTCF, PHF2, CENPK, HID1, SMC6, ZWILCH, SMARCB1, MTBP, NDEL1, SGO2, HUS1B, SYCP3, BUB3, MAD1L1, CDC20, CHMP4C, CENPV, NSMCE4A, NCAPH2, SPOUT1, ACTL6A, HNRNPU,
BRCA1, KAT5, PPP1R12A, CLIP1, LRPPRC, BANF1, PBRM1, SKA3, HUS1, KIFAP3, CENPS-CORT, SYCE1, KNSTRN, SYCE3, FAM9B, SYCE1L, SMARCE1, SPC25, RAD9B, PAFAH1B1, DCTN2, FAM9A, HJURP, RNF103-CHMP3, CENPO,
TEX11, ESRRB, SUMO2, HSF1, MEI4, TUBG1, HMGB1, SHOC1, KASH5, CENPE, RNF212, NDC80, SUGT1, CHMP2A, DYNC1LI1, CKAP5, SMARCC2, SMARCD2, ARID2, CENPT, SPDL1, SYCE2, STAG3, FBXW11, SMC5,
PLK3, DSN1, CENPC, CENPP, P3H4, CENPX, CHMP2B, NUF2, BUB1, SPC24, NSMCE2, SYCP1, AURKB, BOD1, CBX3, CHEK1, SLF2, BRD4, CENPN, RCC1, CHMP7, FKBP6, NCAPH, RNF212B, PINX1,
FBXO28, L3MBTL1, NSMCE1, MAD2L1, ACTL6B, SKA1, BLM
